cohesin complex
Homo sapiens, Harmonizome dataset COMPARTMENTS Text-mining Protein Localization Evidence Scores

A protein complex that is required for sister chromatid cohesion in eukaryotes. The cohesin complex forms a molecular ring complex, and is composed of structural maintenance of chromosomes (SMC) and kleisin proteins. For example, in yeast, the complex is composed of the SMC proteins Smc1p and Smc3p, and the kleisin protein Scc1p. In vertebrates, the complex is composed of the SMC1 (SMC1A or SMC1B) and SMC3 heterodimer attached via their hinge domains to a kleisin (RAD21, REC8 or RAD21L) which links them, and one STAG protein (STAG1, STAG2 or STAG3). (Gene Ontology, GO_0008278)

Set type: cellular component
Association: protein-cellular component associations from automated text-mining of biomedical literature
Measurement: association by text-mining

Genes (114):
- SMC3 (structural maintenance of chromosomes 3)
- RAD21 (RAD21 cohesin complex component)
- NIPBL (NIPBL cohesin loading factor)
- ESPL1 (extra spindle pole bodies like 1, separase)
- SMC1A (structural maintenance of chromosomes 1A)
- ESCO1 (establishment of sister chromatid cohesion N-acetyltransferase 1)
- STAG2 (STAG2 cohesin complex component)
- STAG3 (STAG3 cohesin complex component)
- SMC1B (structural maintenance of chromosomes 1B)
- SGO1 (shugoshin 1)
- CTCF (CCCTC-binding factor)
- WAPL (WAPL cohesin release factor)
- CDCA5 (cell division cycle associated 5)
- REC8 (REC8 meiotic cohesin complex component)
- HDAC8 (histone deacetylase 8)
- SMC5 (structural maintenance of chromosomes 5)
- STAG1 (STAG1 cohesin complex component)
- SYCP3 (synaptonemal complex protein 3)
- PTTG1 (PTTG1 regulator of sister chromatid separation, securin)
- ESCO2 (establishment of sister chromatid cohesion N-acetyltransferase 2)
- DDX11L8 (DEAD/H-box helicase 11 like 8 (pseudogene))
- DDX11 (DEAD/H-box helicase 11)
- PDS5B (PDS5 cohesin associated factor B)
- PLK1 (polo like kinase 1)
- WFDC5 (WAP four-disulfide core domain 5)
- WDHD1 (WD repeat and HMG-box DNA binding protein 1)
- MAU2 (MAU2 sister chromatid cohesion factor)
- SYCP1 (synaptonemal complex protein 1)
- AURKB (aurora kinase B)
- SPO11 (SPO11 initiator of meiotic double strand breaks)
- SSU72 (SSU72 homolog, RNA polymerase II CTD phosphatase)
- TET2 (tet methylcytosine dioxygenase 2)
- DSCC1 (DNA replication and sister chromatid cohesion 1)
- ZRSR2 (zinc finger CCCH-type, RNA binding motif and serine/arginine rich 2)
- ACADS (acyl-CoA dehydrogenase short chain)
- DDX12P (DEAD/H-box helicase 12, pseudogene)
- NCAPH2 (non-SMC condensin II complex subunit H2)
- SYCP2 (synaptonemal complex protein 2)
- CHTF8 (chromosome transmission fidelity factor 8)
- SMC2 (structural maintenance of chromosomes 2)
- ATM (ATM serine/threonine kinase)
- CARS1 (cysteinyl-tRNA synthetase 1)
- MAN2C1 (mannosidase alpha class 2C member 1)
- BAALC (BAALC binder of MAP3K1 and KLF4)
- PTPA (protein phosphatase 2 phosphatase activator)
- PDS5A (PDS5 cohesin associated factor A)
- CDC14A (cell division cycle 14A)
- INCENP (inner centromere protein)
- DDX5 (DEAD-box helicase 5)
- MSH4 (mutS homolog 4)
- CDC20 (cell division cycle 20)
- GMNN (geminin DNA replication inhibitor)
- FUT3 (fucosyltransferase 3 (Lewis blood group))
- TNKS (tankyrase)
- GTF3C1 (general transcription factor IIIC subunit 1)
- PCDH11Y (protocadherin 11 Y-linked)
- PHF21A (PHD finger protein 21A)
- PRDM9 (PR/SET domain 9)
- PCDH11X (protocadherin 11 X-linked)
- CDK1 (cyclin dependent kinase 1)
- SKIC8 (SKI8 subunit of superkiller complex)
- HORMAD1 (HORMA domain containing 1)
- U2AF1 (U2 small nuclear RNA auxiliary factor 1)
- MAD2L1P1 (mitotic arrest deficient 2 like 1 pseudogene 1)
- ASXL1 (ASXL transcriptional regulator 1)
- BUB1 (BUB1 mitotic checkpoint serine/threonine kinase)
- SMARCA5 (SNF2 related chromatin remodeling ATPase 5)
- ERCC6L (ERCC excision repair 6 like DNA helicase)
- CCNB1 (cyclin B1)
- ANAPC4 (anaphase promoting complex subunit 4)
- IGF2 (insulin like growth factor 2)
- SMC4 (structural maintenance of chromosomes 4)
- SGO2 (shugoshin 2)
- DIO3 (iodothyronine deiodinase 3)
- EME1 (essential meiotic structure-specific endonuclease 1)
- MAD2L1 (mitotic arrest deficient 2 like 1)
- TRIM27 (tripartite motif containing 27)
- RAD50 (RAD50 double strand break repair protein)
- NSMCE2 (NSE2 SUMO ligase component of SMC5/6 complex)
- H3-7 (H3.7 histone (putative))
- USP5 (ubiquitin specific peptidase 5)
- BUB1B (BUB1 mitotic checkpoint serine/threonine kinase B)
- H3-3B (H3.3 histone B)
- ATR (ATR checkpoint kinase)
- H3-3A (H3.3 histone A)
- MAD2L2 (mitotic arrest deficient 2 like 2)
- IFNG (interferon gamma)
- NEK1 (NIMA related kinase 1)
- MAP3K12 (mitogen-activated protein kinase kinase kinase 12)
- SMC6 (structural maintenance of chromosomes 6)
- PIAS2 (protein inhibitor of activated STAT 2)
- KDM1A (lysine demethylase 1A)
- FEN1 (flap structure-specific endonuclease 1)
- MRC1 (mannose receptor C-type 1)
- DNAH8 (dynein axonemal heavy chain 8)
- NAA50 (N-alpha-acetyltransferase 50, NatE catalytic subunit)
- H2AX (H2A.X variant histone)
- SMARCC2 (SWI/SNF related BAF chromatin remodeling complex subunit C2)
- STRA8 (stimulated by retinoic acid 8)
- KNTC1 (kinetochore associated 1)
- UBE2K (ubiquitin conjugating enzyme E2 K)
- LGALS4 (galectin 4)
- TPI1 (triosephosphate isomerase 1)
- ITM2B (integral membrane protein 2B)
- CENPE (centromere protein E)
- DCXR (dicarbonyl and L-xylulose reductase)
- CAND1 (cullin associated and neddylation dissociated 1)
- CDC5L (cell division cycle 5 like)
- CLPX (caseinolytic mitochondrial matrix peptidase chaperone subunit X)
- UBE2S (ubiquitin conjugating enzyme E2 S)
- GRIA3 (glutamate ionotropic receptor AMPA type subunit 3)
- XPO1 (exportin 1)
- BRD4 (bromodomain containing 4)
- NUMA1 (nuclear mitotic apparatus protein 1)
